NSML
Caenorhabditis elegans, Alliance of Genome Resources curated wild-type expression

Pharyngeal neurosecretory motorneuron, contain serotonin

Identifier: WBbt:0004457
Parent terms: is a NSM

Genes expressed here (77):
- aho-3 (Alpha/beta hydrolase domain-containing protein aho-3): (Nematoda Life Stage, in situ reporter) PMID:22512337
- bas-1 (Aromatic-L-amino-acid decarboxylase): (Nematoda Life Stage, in situ reporter) PMID:33378642; (Nematoda Life Stage, in situ reporter) PMID:15287963
- cat-1 (Major facilitator superfamily (MFS) profile domain-containing protein): (Nematoda Life Stage, immunohistochemistry) PMID:9870940
- cat-4 (GTP cyclohydrolase 1): (Nematoda Life Stage, in situ reporter) PMID:12135927; (Nematoda Life Stage, in situ reporter) PMID:25808955
- ced-3 (Cell death protein 3 subunit p17): (Nematoda Life Stage, in situ reporter) PMID:26657541
- ceh-100 (Homeobox domain-containing protein): (L4 larva Ce, expression assay) PMID:32814896
- ceh-2 (Homeobox protein ceh-2): (L4 larva Ce, in situ reporter) PMID:32814896; (Nematoda Life Stage, immunohistochemistry) PMID:12810585; 1 more
- ceh-21 (Homeobox protein ceh-21): (L4 larva Ce, in situ reporter) PMID:32814896
- ceh-30 (Homeobox protein ceh-30): (L4 larva Ce, in situ reporter) PMID:32814896
- ceh-34 (Homeobox protein ceh-34): (Nematoda Life Stage, in situ reporter) PMID:20713707; (L4 larva Ce, in situ reporter) PMID:32814896
- ceh-38 (Homeobox protein ceh-38;One cut domain family member): (L4 larva Ce, in situ reporter) PMID:32814896
- ceh-39 (Homeobox protein ceh-39): (L4 larva Ce, in situ reporter) PMID:32814896
- ceh-41 (Homeobox domain-containing protein): (L4 larva Ce, in situ reporter) PMID:32814896
- ceh-44 (Homeobox protein cut-like ceh-44): (L4 larva Ce, expression assay) PMID:32814896
- ceh-48 (One cut domain family member): (L4 larva Ce, in situ reporter) PMID:32814896
- ceh-58 (Homeobox domain-containing protein): (L4 larva Ce, expression assay) PMID:32814896
- ceh-74 (Homeobox domain-containing protein): (L4 larva Ce, in situ reporter) PMID:32814896
- ceh-82 (Homeobox domain-containing protein): (L4 larva Ce, in situ reporter) PMID:32814896
- ceh-88 (Homeobox domain-containing protein): (L4 larva Ce, in situ reporter) PMID:32814896
- ceh-89 (Homeodomain-only protein): (L4 larva Ce, expression assay) PMID:32814896
- ckr-1 (G-protein coupled receptors family 1 profile domain-containing protein): (Nematoda Life Stage, in situ reporter) PMID:34766905
- del-3 (DEgenerin Like): (Nematoda Life Stage, in situ reporter) PMID:30580965
- del-7 (Acid-sensing ion channel 1-like): (Nematoda Life Stage, in situ reporter) PMID:30580965
- dkf-1 (Serine/threonine-protein kinase dkf-1): (Nematoda Life Stage, in situ reporter) PMID:16613841
- dkf-2 (Serine/threonine-protein kinase dkf-2): (Nematoda Life Stage, in situ reporter) PMID:19671928
- dop-3 (Dopamine receptor 3): (Nematoda Life Stage, in situ reporter) PMID:24353061
- eat-4 (Major facilitator superfamily (MFS) profile domain-containing protein;putative vesicular glutamate transporter eat-4): (Nematoda Life Stage, in situ reporter) PMID:9870947
- egl-18 (Putative transcription factor egl-18): (Nematoda Life Stage, in situ reporter) PMID:29553368
- egl-46 (Transcription factor egl-46): (Nematoda Life Stage, in situ reporter) PMID:29553368
- exc-7 (RRM domain-containing protein): (newly molted young adult hermaphrodite Ce, expression assay) PMID:32550450
- flp-34 (FMRF-Like Peptide): (Nematoda Life Stage, in situ reporter) PMID:32576621
- flp-4 (FMRF-Like Peptide): (Nematoda Life Stage, in situ reporter) PMID:15236235; (Nematoda Life Stage, in situ reporter) PMID:24353061
- glr-7 (GLutamate Receptor family (AMPA)): (Nematoda Life Stage, in situ reporter) PMID:11222641
- glr-8 (Ionotropic glutamate receptor L-glutamate and glycine-binding domain-containing protein): (Nematoda Life Stage, in situ reporter) PMID:33378642; (Nematoda Life Stage, in situ reporter) PMID:11222641
- goa-1 (Guanine nucleotide-binding protein G(o) subunit alpha): (Nematoda Life Stage, in situ reporter) PMID:7886454
- gpa-18 (G Protein, Alpha subunit): (Nematoda Life Stage, in situ reporter) PMID:33378642
- gpla-1 (Bursicon): (Nematoda Life Stage, immunohistochemistry) PMID:19735483; (Nematoda Life Stage, in situ reporter) PMID:24353061; 1 more
- hlh-3 (Helix-loop-helix protein 3): (Nematoda Life Stage, expression assay) PMID:29553368
- hst-3.1 (Sulfotransferase domain-containing protein): (Nematoda Life Stage, in situ reporter) PMID:23451335
- ins-1 (Insulin-like peptide INSL5): (Nematoda Life Stage, in situ reporter) PMID:11274053; (Nematoda Life Stage, in situ reporter) PMID:35017611; 1 more
- lin-41 (Protein lin-41): (Nematoda Life Stage, expression assay) PMID:35622497
- mgl-1 (G-protein coupled receptors family 3 profile domain-containing protein;putative metabotropic glutamate receptor mgl-1): (Nematoda Life Stage, in situ reporter) PMID:24353061; (Nematoda Life Stage, in situ reporter) PMID:18680713; 3 more
- mgl-2 (G-protein coupled receptors family 3 profile domain-containing protein): (Nematoda Life Stage, in situ reporter) PMID:25869139
- mgl-3 (G-protein coupled receptors family 3 profile domain-containing protein): (Nematoda Life Stage, in situ reporter) PMID:24353061; (Nematoda Life Stage, in situ reporter) PMID:18680713; 2 more
- mig-10 (Abnormal cell migration protein 10): (Nematoda Life Stage, in situ reporter) PMID:23028145
- mod-5 (Transporter): (Nematoda Life Stage, immunohistochemistry) PMID:21677178; (Nematoda Life Stage, in situ reporter) PMID:21677178
- mpz-1 (PDZ domain-containing protein): (Nematoda Life Stage, in situ reporter) PMID:30417267; (Nematoda Life Stage, in situ reporter) PMID:16890216
- ncam-1 (NCAM (neural cell adhesion molecule) homolog): (Nematoda Life Stage, in situ reporter) PMID:19341471
- nlp-13 (Neuropeptide-Like Protein): (Nematoda Life Stage, in situ reporter) PMID:11717458; (Nematoda Life Stage, in situ reporter) PMID:24353061
- nlp-18 (Neuropeptide-Like Protein): (Nematoda Life Stage, in situ reporter) PMID:11717458
- nlp-19 (Neuropeptide-Like Protein): (Nematoda Life Stage, in situ reporter) PMID:11717458
- nlp-3 (Neuropeptide-Like Protein): (Nematoda Life Stage, in situ reporter) PMID:30677018; (Nematoda Life Stage, in situ reporter) PMID:24353061
- npr-6 (G-protein coupled receptors family 1 profile domain-containing protein): (Nematoda Life Stage, in situ reporter) PMID:25372608
- ntc-1 (Nematocin): (Nematoda Life Stage, in situ reporter) PMID:23112335; (Nematoda Life Stage, in situ reporter) PMID:23112336
- pezo-1 (Piezo-type mechanosensitive ion channel component 1): (Nematoda Life Stage, in situ reporter) PMID:34854875
- pfk-1.1 (ATP-dependent 6-phosphofructokinase 1): (Nematoda Life Stage, in situ reporter) PMID:27068791
- plr-1 (putative E3 ubiquitin-protein ligase plr-1): (Nematoda Life Stage, in situ reporter) PMID:24401370
- ptps-1 (Putative 6-pyruvoyl tetrahydrobiopterin synthase): (Nematoda Life Stage, in situ reporter) PMID:24353061
- qdpr-1 (Dihydropteridine reductase): (Nematoda Life Stage, in situ reporter) PMID:25808955
- rig-3 (Neuronal immunoglobulin domain-containing protein rig-3): (Nematoda Life Stage, in situ reporter) PMID:19341471
- rig-6 (Contactin rig-6): (Nematoda Life Stage, in situ reporter) PMID:19341471
- scd-2 (ALK tyrosine kinase receptor homolog scd-2): (Nematoda Life Stage, in situ reporter) PMID:24353061
- ser-2 (G-protein coupled receptors family 1 profile domain-containing protein;Tyramine receptor Ser-2): (Nematoda Life Stage, in situ reporter) PMID:14568548
- ser-4 (G-protein coupled receptors family 1 profile domain-containing protein): (Nematoda Life Stage, in situ reporter) PMID:35254908; (Nematoda Life Stage, in situ reporter) PMID:23023001
- spp-12 (Saposin B-type domain-containing protein): (Nematoda Life Stage, in situ reporter) PMID:22519640
- srab-4 (Serpentine Receptor, class AB (Class A-like)): (Nematoda Life Stage, in situ reporter) PMID:15618405
- tbx-2 (T-box protein 2): (Nematoda Life Stage, immunohistochemistry) PMID:14750151
- tph-1 (Biopterin-dependent aromatic amino acid hydroxylase family profile domain-containing protein): (Nematoda Life Stage, expression assay) PMID:18400083; (Nematoda Life Stage, in situ reporter) PMID:26790951; 8 more
- tsp-17 (Tetraspanin-17): (Nematoda Life Stage, in situ reporter) PMID:25474638
- ttx-3 (LIM/homeobox protein ttx-3): (L4 larva Ce, expression assay) PMID:32814896; (Nematoda Life Stage, in situ reporter) PMID:24353061
- twk-46 (Two pore potassium channel protein sup-9): (Nematoda Life Stage, in situ reporter) PMID:25372608
- tyra-2 (Tyramine receptor tyra-2): (Nematoda Life Stage, in situ reporter) PMID:15953361; (Nematoda Life Stage, in situ reporter) PMID:31320626
- unc-103 (Cyclic nucleotide-binding domain-containing protein;Potassium voltage-gated channel unc-103): (Nematoda Life Stage, in situ reporter) PMID:16399684
- unc-47 (Vesicular GABA transporter): (Nematoda Life Stage, in situ reporter) PMID:27740909
- unc-86 (Transcription factor unc-86): (Nematoda Life Stage, in situ reporter) PMID:24353061; (Nematoda Life Stage, in situ reporter) PMID:29553368; 3 more
- unc-9 (Innexin;Innexin unc-9): (Nematoda Life Stage, in situ reporter) PMID:19621339
- zfh-2 (Zinc Finger and Homeobox;Zinc finger homeobox protein 4;Zinc finger protein): (L4 larva Ce, expression assay) PMID:32814896
